DGCR8 multiprotein complex
Homo sapiens, Harmonizome dataset CORUM Protein Complexes

Link: http://mips.helmholtz-muenchen.de/genre/proj/corum/complexdetails.html?id=3082
Set type: protein complex
Association: protein-protein complex associations from curated complexes
Measurement: association by literature curation

Genes (11):
- NUCLEOLIN (nucleolin multifunctional protein)
- DDX5 (DEAD-box helicase 5)
- DHX9 (DExH-box helicase 9)
- HSPA5 (heat shock protein family A (Hsp70) member 5)
- HNRNPU (heterogeneous nuclear ribonucleoprotein U)
- DGCR8 (DGCR8 microprocessor complex subunit)
- HNRNPR (heterogeneous nuclear ribonucleoprotein R)
- ILF3 (interleukin enhancer binding factor 3)
- DDX17 (DEAD-box helicase 17)
- FUS (FUS DNA/RNA binding protein)
- HNRNPH1 (heterogeneous nuclear ribonucleoprotein H1)
